# SAPCD1

Organism: Homo sapiens
Source: miEAA, NPInter mature

microRNAs (2):
- hsa-miR-214-5p
- hsa-miR-339-5p
